Organism: Homo sapiens
Source: Harmonizome dataset TargetScan Predicted Nonconserved microRNA Targets
Set type: microRNA
Association: target gene-microRNA associations predicted using nonconserved miRNA seed sequences
Measurement: association by computational motif search

Genes (928):
UGT8, XXYLT1, UBE3C, TNK1, NCAPD3, MOG, INHBB, ABCB1, MLLT10, CCNB3, DUSP19, DTNA, ZSCAN30, ZNF606, DNAJC12, KCNJ2, SCAPER, ZNF547, MCM8, PEX5L, ZFP69, LSM5, CT45A3, PTN, PALM2AKAP2,
PDE1C, FUCA2, ALKBH6, RWDD2B, ZNF492, CDH1, CYP2E1, HIVEP2, ZNF124, LHX9, ZNF470, MTRNR2L5, PLA2G4D, FCHSD1, ARFIP2, KICS2, GLRX3, DNAH12, GSTM3, PDE8A, CT45A1, NAPG, SNRPF, FN1, IL36B,
NEMF, MIER1, PLBD1, STAT1, STAM, CT45A6, CT45A2, CCDC82, HLA-DQB2, FNDC3A, DPPA5, PLA2G7, ANXA9, SLC1A3, KCNRG, SF3B4, SERPINB5, ADAM30, FCGR2C, PNRC1, PIGN, HFM1, VARS1, TRIM32, RP1,
SEPTIN6, CRYZ, ZNRF3, FRMD3, VEGFD, RNF14, CDX2, KRTCAP3, CLRN3, CD300E, SIX4, ZDHHC15, RFC1, KIAA0232, DIPK1A, UBQLN3, SLC6A2, CCT4, DIRAS3, TMPRSS15, INTS6, GFPT1, BUB1B, TCIM, TMEM80,
LATS2, GNG11, QTMAN, ZFR, NOXRED1, MAP3K7, NPTX2, TMEM167B, RNASEL, RSPO2, DENND5A, SYN2, ATP11C, ZNF3, COIL, ZNF365, MRPS27, TM9SF3, COX20, LYST, ATXN7L1, NAP1L5, AGO3, IRAK3, SAP30L,
MARCHF6, CHRM2, RALGAPA1, PBX4, UNG, ERCC6, CFAP44, REP15, ANKRD20A4P, ANKRD20A1, SH3D19, KCTD18, NINL, SEC62, DMC1, ANKRD20A2P, CRIPTO, CT45A5, MAN2B2, TGOLN2, ADNP, WDR43, AIRIM, CDV3, NPHP3,
MCM10, RPL22L1, TCEAL1, EXOC5, LUZP6, TRMT10C, NPAS2, RRS1, SLC5A7, MYO5B, RUNDC3A, APOOL, ZBTB34, POU3F4, SOX11, PAPPA, ZNF641, ATP6V1D, ARCN1, KNL1, FGA, PALM, BTLA, CRYBB1, RACGAP1,
SPP1, SLC31A2, OPRM1, CD48, SLC67A1-AS, ZNF662, PCDH15, ZSWIM6, TAF7, RLIM, SERF1B, C21orf91, SMG8, GEMIN2, PRR23B, FOXA2, SLC9D1, ZNF670, CKAP4, POLR3B, FBXL12, CATSPER2, AKAP8L, ZBED8, ASB1,
EEA1, CCSER1, RCC2, MACC1, HNRNPD, SERF1A, ARFIP1, NEK9, LPXN, SCHIP1, GFRA2, FKBP14, SIPA1L3, ZKSCAN3, ELMO1, SPATA31D4, WDR76, CD177, LSM12, TMLHE, GPAT3, GOSR2, MYEF2, SLC1A4, GRIK1,
MRE11, PXN, ADAM23, TRAT1, ZMYM6, ZNF296, GATA6, VWA5A, COL24A1, CD84, PHYHIPL, VSIG10L, WNT5A, ZNF45, IL18BP, TSTD2, FOXN4, LRP6, PPP2R1A, ALDOC, SPATA31D3, SLC10A7, XTBD1, PAK1IP1, RPS24,
GEM, GSPT1, SVOP, CHST4, BTRC, LHX6, UPRT, BCL2L2-PABPN1, ATP6V1H, DGKI, SFTPA1, UBXN8, STAP2, APC, IQCJ-SCHIP1, ZNF140, GNAI3, SLC25A6, DACT2, VSIG10, AKR1D1, PTPRC, ERVFRD-1, KRTAP4-1, PABPN1,
KRT5, MPPED2, SUMO1, HABP4, SRA1, PIGK, FAM20A, CALCA, HAUS5, SULT1C2, FAM114A1, CFAP53, HDDC2, SEC13, LMOD2, MC2R, ENTPD3, SHISAL1, MTHFD2L, GPR146, MRPL10, GAS7, MTRR, FCGR2A, LCMT2,
PNRC2, RBMX, BRWD1, KCNE3, CEBPD, TARBP1, COG6, CDNF, STX5, ATP2B4, RBMXL1, ZNF695, PSG1, EIF1, SETD4, THAP11, PPP3CC, KMO, SET, SNX9, DDX18, KIF13A, PCNT, PMAIP1, CREBL2,
ITGB1BP2, SLC25A33, GHR, DSN1, VCL, OSBPL1A, BNC1, UBE2E2, PHETA1, RASSF10, SLC39A12, FTSJ1, HAS2, CMBL, PPP1R2, GALNT3, PCSK6, ARRDC3, SECISBP2, NTM, MTHFS, TASOR2, ANGPTL1, TLK2, SPATA6L,
ISL1, YES1, PARP9, CAPRIN1, TBX4, CELF6, PPIL1, ROCK2, CFAP410, MBOAT2, ZNHIT6, ST20-MTHFS, THSD7B, TRPS1, BTNL3, PDE6A, VIRMA, MUC17, ACOT2, FOXE3, ENTPD1, ANKRD33B, PEPD, EMX2, SIM2,
ZNF277, LDHA, CCDC91, DEFB110, FOXD4L3, TNFAIP3, FGF18, ZNF736, LARS1, ASAH1, BCL7A, ARL6IP6, KLHL34, PLEKHH2, CELSR1, ADAM20, PSIP1, HCCS, NIFK, UBR3, ACVR1C, HAVCR2, SLC30A7, KIF5C, ZNF521,
SELP, MED14, DNAJC5, FPR3, DIRAS2, RGS7BP, ARSB, CNTN5, ABCB10, ABHD10, PCMTD2, SANBR, PCYOX1, CLSTN2, FFAR4, ATXN7, CSN2, TMEM25, LACC1, ARMC5, WTIP, TYRP1, HDGFL3, ZNF41, CD164,
SLC44A5, SLC25A38, DCTN4, AP5B1, DISC1, IGSF5, TMC5, SPEF2, PIP4K2A, PIEZO2, SLC30A10, TDP2, SLITRK2, NUDT21, HMGB3, KCNK13, PAM, SAR1A, AGER, CEP128, MED30, PAPSS1, KAZN, GP1BA, MAST4,
DNAJC10, CNGB1, MAPK1IP1L, ANP32A, STEAP4, SHOC2, CAMKMT, SSH2, GTF2A2, RADIL, APOLD1, DDX17, MIR1915HG, ARHGAP12, UBAP2L, CDK5RAP2, PRSS37, IDI2, SLC25A31, PAIP2B, CFAP418, TRMT13, KIF21A, CDKL3, TLNRD1,
RNF10, FBXO4, SRPX2, PSG8, DPF3, AP1M1, RFX3, QKI, C4orf51, ANKS4B, ESRP1, CLIP1, TEAD2, GABRP, THAP2, PCM1, SCAF11, MXRA7, DSE, PEX11A, CLDND1, TMEM59, SLC12A8, CNOT7, COP1,
BTN3A3, ATXN3, MYBPC1, ENAM, FGD6, COL6A3, ADIPOR2, CRTAP, ALG6, ELOVL7, PGM2L1, SNRNP25, KIAA0319, MLX, MSI2, GK5, IGSF21, RPP30, RNF2, NMRK1, STMN1, IGF2BP3, DIRC1, SNRNP27, SPRYD3,
BRAF, SLC17A7, POFUT2, HPS5, PLEKHM1, HYCC1, PLAT, WARS2, LRP2, TET2, IFT70A, SAMD5, OTULIN, OCM, TPST2, LYPD6, EPHA3, ATP5IF1, IFIT5, ASTN1, RAG1, SNAPC1, HTATIP2, JOSD1, TNFRSF11B,
TRIB2, USB1, ST6GAL1, WDR33, AUNIP, UBE4B, HOXC9, ACBD5, CD200, CKM, SEC63, LRRTM4, RASSF2, NFASC, FIGN, DCAF6, CD69, COL15A1, MASP1, PABPC4, OCM2, AMOT, NR2C1, DHODH, SI,
MED26, TPD52, FEV, NT5DC1, HIKESHI, WASF1, ZNF519, SH2D1B, CDS2, AKAP10, AMACR, KCNG3, RNASE7, FMNL3, CADM1, ANXA2R, ZNF843, AKAP12, DEDD, RUNDC1, TINAG, CLDN16, PCNX1, PAK2, KIF16B,
DPY19L4, ACTBL2, SNHG28, OTUD6A, CDH13, BBIP1, DNM3, EVI2B, KLF5, POFUT3, TSPAN7, MAGI3, ANKRD34A, SAA2, TXNDC12, STAM2, TBC1D7, CSRNP2, EXOC8, TMBIM4, PDE6D, EEF1E1, SRSF2, ANKRD52, RPAIN,
COX10, PDGFRB, ZBED10P, NINJ2, IL1R1, SSX3, UBE2N, UBXN7, UTP25, KCTD11, TULP4, ZNF24, CASQ2, PNISR, WNK3, KCNE4, PRKAR1A, TYR, PTP4A2, MTSS1, ZNF585A, ADGRG6, METTL4, FBXO30, DDIT4L,
TSN, FNIP1, OSBPL6, DCAF12, GNAQ, DACH1, MTPN, PPP2R5A, DENND11, KAT6B, F2RL2, SEMA3A, CISD1, SMLR1, PLAUR, AKAP5, PDC, ZNF384, DST, CXADR, TRIP13, CHRNA9, PHYH, ZNF609, CD44,
LRRC8C, ST7, DDX31, PICALM, ATP6V1G1, OXSR1, RBL2, NEDD9, PDE7A, KLHL31, PTPRS, PTPRJ, ZNF680, LAMC1, NCBP2, REEP3, NPAP1, ATP2C1, MSL1, MATCAP2, DNAJC5G, YY2, PPP1R3A, ANXA4, PPTC7,
MEAK7, PAQR3, SIRPB1, GABRQ, ATG10, NUFIP2, EFHC2, IL23R, TBC1D23, CCL8, SEPTIN14, NAALADL2, ZSCAN25, RAB3IP, ZNF783, KNSTRN, UBE2F, BAP1, TMEM67, MAGED1, HHLA1, SSX1, TMEM144, GMPR, SSX2B,
WDFY2, DAPP1, KLHL13, ERAP1, TATDN2, TMEM183BP, FAXC, CD200R1, PABIR1, ZNF407, COX18, TERB2, MRPL52, CNNM3, MYH9, TIAM1, PRKAA1, PPME1, ZSCAN26, LSM8, POLI, HS2ST1, AGPAT4, CDC25C, ADRA1D,
RIMKLB, CWC15, COA5, POU5F2, MSL3, FAM228B, MRGPRX3, ANKS6, SPCS2, REEP1, IP6K3, POLR1G, POC1B, LARP1, AMMECR1, ATXN7L3B, SSX2, SLC22A23, MRPL45, XAF1, TBP, GYS2, TMEM62, BTBD1, LYPLA1,
CLRN1, KDELR1, PSMD3, UBE2L6, PTPRQ, DKK3, SEC14L5, MS4A4A, ZCCHC17, SIMC1, ALDH7A1, EVI2A, S100Z, UCK2, DCLK1, ISY1, OTUD7B, GJA3, BAG1, FKBP7, CDC42, ABCC9, CREB5, MYCT1, RBM12B,
LYSET, VSNL1, ACSL4, RABGGTB, DOCK3, CCL11, KRT222, HAUS1, PDK2, CLEC6A, SLC22A10, KLRC3, MICU3, COA3, TMEFF2, ADORA3, CYP7A1, CNST, UVRAG, SLC9C2, MTF2, CERS3, BBS10, GCM2, PLEKHA3,
VANGL2, CCL2, ZBTB10, C1QTNF2, DNAJB14, ZHX1-C8orf76, CCNJ, TPO, ATXN10, BEND2, STXBP4, AKT3, RBM24, PON1, RNF175, GFAP, POM121C, TPH1, GPAT2, KMT2C, GPR180, AJUBA, PRH2, ZNF502, PLTP,
SYNC, NAMPT, ZFP36L2, ANKRD20A3P, C2CD5, NCCRP1, TBL1XR1, WIPF1, UHMK1, VPS72, WNT10B, RNF170, ZMYM4, MMP20, EIF4H, DR1, SLC25A5, ADCY9, INPP4A, ZNF566, TIAL1, CEACAM7, CHD1, CFAP90, NCK1,
SNX18, KNDC1, IL13RA1, ENOSF1, FAM177A1, DAAM1, SGK1, SCYL3, UVSSA, OXR1, IL1RAP, TNRC6A, PARN, DUSP28, GAB1, NRN1, MIA2, ARHGDIB, SNX30, TBXA2R, SERP2, ZNRF2, PKIB, BTN3A1, MAZ,
IMPA2, TBX3, RFWD3, ANGEL1, VAMP7, RALB, LGALS13, HSH2D, MDK, PYGB, PPP1R12B, DYNLT5, SAYSD1, DZIP1L, RBMS3, SNX4, UBP1, EAPP, ARHGAP32, HACE1, SMIM19, LAMP2, CDIN1, FMR1NB, ADH1B,
MED17, NID1, CRIP3

Gene list: hsa-miR-4668-5p
Link: http://www.targetscan.org/cgi-bin/targetscan/vert_70/targetscan.cgi?mirg=hsa-miR-4668-5p
